Organism: Mus musculus
Source: miEAA, miRWalk GO mature

microRNAs (2):
- mmu-miR-425-5p
- mmu-miR-27a-3p

microRNA set: GO0002674 negative regulation of acute inflammatory response
